jejunum mesentery
Mus musculus, Alliance of Genome Resources curated wild-type expression

Identifier: EMAPA:18670
Parent terms: part of jejunum
Aspect: anatomical structure

Genes expressed here (5):
- Adam12 (ADAM metallopeptidase domain 12): (TS23, RNA in situ) PMID:21267068
- Dact1 (dishevelled-binding antagonist of beta-catenin 1): (TS23, RNA in situ) PMID:21267068
- Muc16 (mucin 16): (TS23, RNA in situ) PMID:21267068
- Podn (podocan): (TS23, RNA in situ) PMID:21267068
- Trim2 (tripartite motif-containing 2): (TS23, RNA in situ) PMID:21267068
